Transcription factor: SMAD5 (SMAD family member 5)
Species: Homo sapiens
Database: ChEA3 tissue library, lung
Content: genes co-expressed with the factor in samples of this tissue

Co-expressed genes (300):
MIB1 APPBP2 RBFOX2 SKIC3 APC TTC3 SLF2 MCC MTX3 CRYBG3 ZNF106 ZMYM4 AFF4 TCF12 PANK3 PTPRG TP53BP1 B3GALT2 MAN2A1 TCAF1 NSD1 FAT1 MED13 ZC3H11A VCAN
TOP2B SACS GPSM2 TNPO1 ZBED6 TEAD1 ZNF510 SH3PXD2A EIF4B MIER3 PPP4R2 RP11-508N12.3 PRSS35 CLTC TASOR TAC3 ZNF112 ZFYVE9 PSD3 TRIP12 ANKRD50 ZSCAN23 PAMR1 DOCK1 ADGRA3
ZFYVE16 BIVM-ERCC5 TNKS FEM1B C5orf24 GLCE CHN1 RASL11B ARHGAP21 MYO1B MTRNR2L6 FAT4 FBXW11 PRDX3P4 HCFC2 SNCAIP GPR161 DMXL1 ROR2 TASOR2 ZFP62 LRRC17 TRAK2 ZNF462 EYA4
ERBIN RANBP2 CAMSAP2 LAMB1 HECTD1 LRRTM2 FBXL7 HECTD2 DNAJC13 SEMA6D PIKFYVE PTK7 ECPAS KIF13A PBRM1 ZNF197 SMARCAD1 MTRNR2L8 CNOT1 TMEM263 RC3H2 EVI5 CEP170 RLIM WDFY3
SMAD4 CAV3 ZSCAN29 ZNF354C SLC25A46 PGM3 CHD8 RIF1 RAB3GAP2 MGA PLLP TET1 KDM5B ZNF436 SNAI2 NLGN4Y MAN1A2 MPDZ PRKG1 USP9X PGA5 ZBTB41 SMARCA1 COL3A1 RPS6KC1
PCDHGB3 CHRNG RBAK MTRNR2L12 PRRC1 ZCCHC24 DDR2 DST SGCD TRIP11 ZNF678 RBM27 SEPTIN11 MATR3 ZNF451 MTRNR2L4 ENC1 INSYN2B PTAR1 SPECC1L CHD9 PPP1R3C COL4A5 ERCC6L2 PDZRN3
SEPTIN8 CLMP CSNK1A1 CLASP1 NOTCH2 ENAH MTR PIK3C2A NNAT GOPC KCTD3 DESI2 KLHDC10 LTN1 ZZZ3 EDEM3 SCAF8 MFAP3 FBN1 SESN3 ST13 ARFGEF2 LAMA4 ZNF300 HSPA12A
RUNX1T1 ALDH18A1 IP6K3 CDK13 ZMYM2 PRKD3 CTTNBP2 CLOCK DCTN4 DSEL ZNF84 SP3 GLT8D2 CCDC14 BLTP1 RNF112 CDC42BPA RIMBP3C ZHX1 RIC1 RYK UBR3 ASCC3 TPR SP1
ZNF532 BPNT2 ZNF618 CEP97 SMARCA5 PCDH18 VASH2 TSHZ3 ARHGAP42 PLPPR4 ZKSCAN1 FUBP1 SOX5 BMPR1A PRICKLE2 PCDHGA9 ARL5A ZMAT3 PTPRD PRR14L CSRP2 USP22 RNF169 CUL7 HDLBP
SPIN1 RBM12B LRP6 TFDP2 EXTL2 KIAA1143 EIF2AK4 ANKRD17 ARHGAP5 UBTD2 DPY19L4 ZBTB18 ARHGAP12 ELMOD2 TNFRSF19 TMTC3 UBE3A ALMS1 ANKIB1 TCF20 RB1CC1 TRAPPC11 ZNF248 CBX5 NBEAL1
ZNF518B AC011290.5 PDE5A PTPN11 STAG1 GPC6 TWSG1 PDGFRA AC009014.3 COPA PLEKHA8 SEC31A CAND1 GPATCH2L ATG2B AKAP11 FRS2 NREP P4HA2 ZYG11B HSPD1P11 NUP133 SPAG9 FRZB CUL5
DACT1 PHF3 KIF1B ZKSCAN2 BIRC6 LRCH2 GTF2A1 KIDINS220 FAM114A1 PJA2 MKLN1 MFN1 ARHGEF12 PTPRK DOP1A G3BP1 RPRD1A ZNF189 FAP KPNA6 MEX3C AFAP1 ROCK2 UBR5 CEP350
